Organism: Homo sapiens
Source: Orphanet rare diseases and associated genes

Associated genes (1):
- CDKL5 (cyclin dependent kinase like 5): disease-causing germline mutation(s), PMID:22872100

Disease: CDKL5-deficiency disorder
A rare genetic neurodevelopmental disorder characterized by early-onset drug-resistant seizures and severe neurodevelopmental impairment with major motor development delay.
Identifier: ORPHA:505652
Parent terms: is a Rare pervasive developmental disorder; is a Neonatal/infantile-onset epilepsy syndrome; is a Motor stereotypies; is a Rare syndromic intellectual disability without multiple congenital anomalies/dysmorphic syndrome
